Gene set: L2 arrest WBPhenotype:0000082
Species: Caenorhabditis elegans
Database: WormEnrichr library Phenotypes WormBase 2018
Set type: genes associated with a phenotype

Genes (27):
- vha-5 (V-type proton ATPase 116 kDa subunit a 2)
- acn-1 (Inactive angiotensin-converting enzyme-related protein)
- let-765 (Protein strawberry notch homolog)
- let-92 (Serine/threonine-protein phosphatase 2A catalytic subunit)
- kin-3 (Casein kinase II subunit alpha)
- cul-4 (Cullin-4)
- cel-1 (mRNA guanylyltransferase)
- pan-1 (P-granule-associated novel protein 1)
- xbp-1 (X-box-binding protein 1)
- sma-8
- M18.6 (CULT domain-containing protein)
- cid-1 (4Fe-4S ferredoxin-type domain-containing protein)
- pek-1 (Eukaryotic translation initiation factor 2-alpha kinase pek-1)
- emb-1 (Anaphase-promoting complex subunit emb-1)
- eri-1 (3'-5' exonuclease eri-1)
- let-60 (Ras protein let-60)
- xrn-2 (5'-3' exoribonuclease 2 homolog)
- mtm-1 (Phosphatidylinositol-3,5-bisphosphate 3-phosphatase mtm-1)
- ceh-6 (Homeobox protein ceh-6)
- let-767 (Very-long-chain 3-oxooacyl-coA reductase let-767)
- cki-1 (Cyclin-dependent kinase inhibitor 1)
- ire-1 (Serine/threonine-protein kinase;non-specific serine/threonine protein kinase)
- ddb-1 (DNA damage-binding protein 1)
- let-653 (Protein let-653)
- let-398
- let-661
- let-52
